# TANC2

Organism: Homo sapiens
Source: miEAA, NPInter mature

microRNAs (17):
- hsa-miR-1257
- hsa-miR-145-3p
- hsa-miR-146a-3p
- hsa-miR-154-3p
- hsa-miR-17-3p
- hsa-miR-190a-5p
- hsa-miR-190b-5p
- hsa-miR-194-3p
- hsa-miR-199a-5p
- hsa-miR-199b-5p
- hsa-miR-27b-3p
- hsa-miR-296-3p
- hsa-miR-3129-5p
- hsa-miR-382-5p
- hsa-miR-452-3p
- hsa-miR-5195-3p
- hsa-miR-9-3p
